Organism: Saccharomyces cerevisiae S288C
Source: Saccharomyces Genome Database phenotype annotations

Genes whose perturbation gives this phenotype (2):
- ECM9 (Ecm9p): null, classical genetics PMID:10095102
- PHO85 (cyclin-dependent serine/threonine-protein kinase PHO85): null, classical genetics PMID:8099891

Phenotype: spore germination: decreased rate
The production of viable cells arising from sexual spores.
